SPDL1
Homo sapiens, Harmonizome dataset Pathway Commons Protein-Protein Interactions

spindle apparatus coiled-coil protein 1.  (NCBI Entrez Gene Database, 54908)

Link: http://www.ncbi.nlm.nih.gov/gene/54908
Set type: interacting protein
Association: protein-protein associations from low-throughput or high-throughput protein-protein interaction data
Measurement: association by data aggregation

Genes (17):
CCNB2 UBC CDK2 YLPM1 NRF1 SIRT1 STAG2 DHX40 GPS2 CDK1 NEK9 SF3B3 CCNB1 HMGCS1 CEP126 ITSN1 ESPL1
